GO term: negative regulation of secretion
Species: Sus scrofa
Database: Gene Ontology annotations
Description: Any process that stops, prevents, or reduces the frequency, rate or extent of the controlled release of a substance from a cell or a tissue.
Identifier: GO:0051048
Synonyms: down regulation of secretion; down-regulation of secretion; downregulation of secretion
Parent terms: is a regulation of secretion; is a negative regulation of transport
Regulates: negatively regulates secretion
Child terms with annotated genes: negative regulation of peptide secretion (21); negative regulation of gastric acid secretion (1); negative regulation of pancreatic juice secretion (2); negative regulation of secretion by cell (63); negative regulation of saliva secretion (2)
Aspect: biological process
Evidence codes: IEA electronic annotation

Genes annotated directly (2):
- EGF (epidermal growth factor): involved in, IEA
- ERBB3 (erb-b2 receptor tyrosine kinase 3): involved in, IEA

Further genes annotated to more specific terms (68):
- NEUROG1 (neurogenin 1)
- ADRA2C (adrenoceptor alpha 2C)
- TP53 (tumor protein p53)
- NOTCH1 (notch receptor 1)
- DRD3 (dopamine receptor D3)
- KCNK9 (potassium two pore domain channel subfamily K member 9)
- GAL (galanin and GMAP prepropeptide)
- SIRT4 (sirtuin 4)
- CHGA (chromogranin A)
- DRD4 (dopamine receptor D4)
- RHBDF1 (rhomboid 5 homolog 1)
- INS (insulin)
- GHRL (ghrelin and obestatin prepropeptide)
- ADTRP (androgen dependent TFPI regulating protein)
- TNFRSF1B (TNF receptor superfamily member 1B)
- RAB33B (RAB33B, member RAS oncogene family)
- FOXO1 (forkhead box O1)
- SNCA (synuclein alpha)
- SSTR2 (somatostatin receptor 2)
- VPS4B (vacuolar protein sorting 4 homolog B)
- SRRM3 (serine/arginine repetitive matrix 3)
- FRMD4A (FERM domain containing 4A)
- TNFRSF1A (TNF receptor superfamily member 1A)
- APOE (apolipoprotein E)
- KCNB1 (potassium voltage-gated channel subfamily B member 1)
- STXBP3 (syntaxin binding protein 3)
- SSTR3 (somatostatin receptor 3)
- LEP (leptin)
- CBARP (CACN subunit beta associated regulatory protein)
- CRY1 (cryptochrome circadian regulator 1)
- F2R (coagulation factor II thrombin receptor)
- SYT11 (synaptotagmin 11)
- INHBB (inhibin subunit beta B)
- PNKD (PNKD metallo-beta-lactamase domain containing)
- HMGCR (3-hydroxy-3-methylglutaryl-CoA reductase)
- CD84 (CD84 molecule)
- NPY (neuropeptide Y)
- PIM3 (Pim-3 proto-oncogene, serine/threonine kinase)
- GGCX (gamma-glutamyl carboxylase)
- CCR2 (C-C motif chemokine receptor 2)
- CRHBP (corticotropin releasing hormone binding protein)
- ADRA2A (adrenoceptor alpha 2A)
- SERGEF (secretion regulating guanine nucleotide exchange factor)
- TIFAB (TIFA inhibitor)
- ERP29 (endoplasmic reticulum protein 29)
- ANXA1 (annexin A1)
- IL1RAPL1 (interleukin 1 receptor accessory protein like 1)
- KCNJ11 (potassium inwardly rectifying channel subfamily J member 11)
- VAMP8 (vesicle associated membrane protein 8)
- CCN3 (cellular communication network factor 3)
- NPVF (neuropeptide VF precursor)
- HTR1B (5-hydroxytryptamine receptor 1B)
- RAB11FIP3 (RAB11 family interacting protein 3)
- TFF2 (trefoil factor 2)
- SYT4 (synaptotagmin 4)
- GJA1 (gap junction protein alpha 1)
- RSAD2 (radical S-adenosyl methionine domain containing 2)
- NR1H3 (nuclear receptor subfamily 1 group H member 3)
- RHBDF2 (rhomboid 5 homolog 2)
- CD74 (CD74 molecule)
- OPRM1 (opioid receptor mu 1)
- WNK3 (WNK lysine deficient protein kinase 3)
- ABCC8 (ATP binding cassette subfamily C member 8)
- IRS1 (insulin receptor substrate 1)
- RAP1A (RAP1A, member of RAS oncogene family)
- ATP9A (ATPase phospholipid transporting 9A)
- F1RTW1
- CRY2 (cryptochrome circadian regulator 2)
